Relations of Homo sapiens TMC2 in curated interaction databases, through Pathway Commons

TMC2 interacts with BMI1 (IntAct) [PMID 34316702]; PSMD14 (BioGRID) [PMID 30745168].